GO term: AMP salvage
Species: Candida albicans SC5314
Database: Gene Ontology annotations
Description: The chemical reactions and pathways resulting in the formation of adenosine monophosphate (AMP) from derivatives of it (either adenine, ADP or adenosine 3',5'-bisphosphate) without de novo synthesis.
Identifier: GO:0044209
Synonyms: adenosine monophosphate salvage; AMP biosynthetic process via salvage pathway
Parent terms: is a AMP biosynthetic process; is a purine ribonucleotide salvage
Aspect: biological process
Evidence codes: IBA biological aspect of ancestor; IEA electronic annotation

Genes annotated directly (1):
- APT1 (adenine phosphoribosyltransferase): acts upstream of or within, IEA | involved in, IBA
